Organism: Homo sapiens
Source: Harmonizome dataset GO Molecular Function Annotations 2023
Set type: molecular function
Association: gene-molecular function associations from curated gene annotations
Measurement: association by literature curation

Genes (51):
ALK, AXL, CRIM1, CSF1R, DDR1, DDR2, EFEMP1, EGFR, EPHA1, EPHA2, EPHA3, EPHA5, EPHB3, EPHB4, EPHB6, ERBB2, ERBB4, FGFR1, FGFR2, FGFR3, FGFR4, FGFRL1, FLT1, FLT3, FLT4,
IGF1R, IGF2R, INSR, INSRR, KDR, KIT, LTK, MERTK, MET, MST1R, MUSK, NELL1, NELL2, NTRK1, NTRK2, NTRK3, PDGFRA, PDGFRB, RET, ROR1, ROR2, ROS1, RYK, TEK, TIE1,
TYRO3

Set: transmembrane receptor protein tyrosine kinase activity
Combining with a signal and transmitting the signal from one side of the membrane to the other to initiate a change in cell activity by catalysis of the reaction: ATP + a protein-L-tyrosine = ADP + a protein-L-tyrosine phosphate. (Gene Ontology, GO_0004714)
Link: http://amigo.geneontology.org/amigo/term/GO:0004714
